Organism: Homo sapiens
Source: miEAA, MNDR precursor

microRNAs (542):
hsa-mir-328, hsa-mir-340, hsa-mir-650, hsa-mir-548a-2, hsa-mir-374a, hsa-mir-490, hsa-mir-3148, hsa-mir-2355, hsa-mir-500b, hsa-mir-153-2, hsa-mir-106b, hsa-mir-1299, hsa-mir-217, hsa-mir-603, hsa-mir-196b, hsa-mir-100, hsa-mir-616, hsa-mir-31, hsa-mir-506, hsa-mir-765, hsa-mir-19b-1, hsa-mir-455, hsa-mir-376a-1, hsa-mir-567, hsa-mir-30c-2,
hsa-mir-149, hsa-mir-769, hsa-mir-520c, hsa-mir-193b, hsa-mir-1233-2, hsa-mir-300, hsa-mir-1296, hsa-mir-186, hsa-mir-1-1, hsa-mir-3179-1, hsa-mir-372, hsa-let-7a-1, hsa-mir-503, hsa-mir-9-2, hsa-mir-659, hsa-mir-1827, hsa-mir-302a, hsa-mir-509-1, hsa-mir-152, hsa-mir-130b, hsa-mir-485, hsa-mir-449b, hsa-mir-584, hsa-mir-30b, hsa-mir-192,
hsa-mir-520d, hsa-mir-519a-1, hsa-mir-182, hsa-mir-205, hsa-mir-320d-1, hsa-mir-1469, hsa-mir-628, hsa-mir-378a, hsa-mir-511, hsa-mir-520h, hsa-let-7f-1, hsa-mir-452, hsa-mir-16-2, hsa-mir-329-2, hsa-mir-486-1, hsa-mir-136, hsa-mir-448, hsa-mir-133a-2, hsa-mir-126, hsa-mir-1302-5, hsa-mir-619, hsa-mir-27a, hsa-mir-766, hsa-mir-615, hsa-mir-1915,
hsa-mir-432, hsa-mir-299, hsa-mir-423, hsa-mir-1234, hsa-mir-320d-2, hsa-mir-624, hsa-mir-550a-3, hsa-mir-513a-2, hsa-mir-767, hsa-mir-377, hsa-mir-196a-1, hsa-mir-181a-1, hsa-mir-378e, hsa-mir-450a-1, hsa-mir-23b, hsa-mir-1471, hsa-mir-552, hsa-mir-944, hsa-mir-216b, hsa-mir-302f, hsa-mir-7-1, hsa-mir-379, hsa-mir-3186, hsa-mir-125b-2, hsa-mir-1245a,
hsa-mir-598, hsa-mir-376b, hsa-mir-129-1, hsa-mir-1207, hsa-mir-518a-2, hsa-mir-1271, hsa-mir-874, hsa-mir-378h, hsa-mir-550a-2, hsa-mir-640, hsa-mir-219a-2, hsa-mir-10b, hsa-mir-941-1, hsa-mir-3179-2, hsa-mir-525, hsa-mir-21, hsa-mir-103a-2, hsa-mir-635, hsa-mir-518e, hsa-mir-26b, hsa-mir-202, hsa-mir-135a-2, hsa-mir-129-2, hsa-mir-374b, hsa-mir-507,
hsa-mir-28, hsa-mir-519c, hsa-mir-16-1, hsa-mir-148a, hsa-mir-376a-2, hsa-mir-518b, hsa-mir-1290, hsa-mir-520b, hsa-mir-3130-2, hsa-mir-106a, hsa-mir-203a, hsa-mir-1184-1, hsa-mir-146b, hsa-mir-571, hsa-mir-521-2, hsa-mir-658, hsa-mir-539, hsa-mir-19b-2, hsa-let-7c, hsa-mir-668, hsa-mir-210, hsa-mir-492, hsa-mir-633, hsa-mir-211, hsa-mir-610,
hsa-mir-601, hsa-mir-128-2, hsa-mir-151a, hsa-mir-384, hsa-mir-654, hsa-mir-301a, hsa-mir-18b, hsa-mir-502, hsa-mir-495, hsa-mir-218-1, hsa-mir-431, hsa-mir-199a-2, hsa-mir-2861, hsa-mir-488, hsa-mir-345, hsa-mir-124-1, hsa-mir-369, hsa-mir-3151, hsa-mir-148b, hsa-mir-421, hsa-mir-362, hsa-mir-33a, hsa-mir-484, hsa-mir-487b, hsa-mir-1224,
hsa-mir-365a, hsa-mir-1258, hsa-mir-708, hsa-mir-526a-2, hsa-mir-661, hsa-let-7d, hsa-mir-206, hsa-mir-127, hsa-mir-520e, hsa-mir-1302-4, hsa-mir-515-1, hsa-mir-548d-1, hsa-mir-194-1, hsa-mir-663a, hsa-mir-367, hsa-mir-411, hsa-mir-330, hsa-mir-138-1, hsa-mir-320c-1, hsa-let-7i, hsa-mir-150, hsa-mir-214, hsa-mir-320a, hsa-mir-557, hsa-mir-577,
hsa-mir-938, hsa-mir-320b-2, hsa-mir-711, hsa-mir-323a, hsa-mir-331, hsa-mir-22, hsa-mir-632, hsa-mir-1179, hsa-mir-513b, hsa-mir-1322, hsa-mir-191, hsa-mir-196a-2, hsa-mir-197, hsa-mir-509-3, hsa-mir-1286, hsa-mir-373, hsa-mir-935, hsa-mir-1260a, hsa-mir-1323, hsa-mir-371a, hsa-mir-208a, hsa-mir-134, hsa-mir-101-1, hsa-mir-216a, hsa-mir-296,
hsa-mir-595, hsa-mir-1180, hsa-mir-514a-2, hsa-mir-660, hsa-mir-1305, hsa-mir-1301, hsa-mir-15b, hsa-mir-3179-3, hsa-mir-190a, hsa-mir-516a-1, hsa-mir-200b, hsa-mir-324, hsa-mir-1-2, hsa-mir-33b, hsa-mir-450b, hsa-mir-630, hsa-mir-1302-7, hsa-mir-125a, hsa-mir-99a, hsa-mir-424, hsa-mir-224, hsa-mir-382, hsa-mir-99b, hsa-mir-4257, hsa-mir-522,
hsa-mir-142, hsa-mir-532, hsa-mir-2110, hsa-mir-376c, hsa-mir-1181, hsa-mir-648, hsa-mir-337, hsa-mir-132, hsa-mir-509-2, hsa-mir-614, hsa-mir-7-3, hsa-mir-1228, hsa-mir-510, hsa-mir-25, hsa-mir-141, hsa-mir-542, hsa-mir-29c, hsa-mir-103b-1, hsa-mir-942, hsa-mir-15a, hsa-mir-605, hsa-mir-339, hsa-mir-1183, hsa-mir-1285-2, hsa-mir-1256,
hsa-let-7b, hsa-mir-544b, hsa-mir-223, hsa-mir-625, hsa-mir-512-1, hsa-mir-551a, hsa-mir-582, hsa-mir-513a-1, hsa-mir-1293, hsa-mir-378d-1, hsa-mir-1972-1, hsa-mir-130a, hsa-mir-662, hsa-mir-451a, hsa-mir-181c, hsa-mir-671, hsa-mir-140, hsa-mir-570, hsa-mir-32, hsa-mir-3940, hsa-mir-425, hsa-mir-519e, hsa-mir-941-3, hsa-mir-642a, hsa-mir-885,
hsa-mir-513c, hsa-mir-20a, hsa-mir-520f, hsa-mir-622, hsa-mir-378i, hsa-mir-449c, hsa-mir-381, hsa-mir-200a, hsa-mir-561, hsa-mir-1245b, hsa-mir-450a-2, hsa-mir-370, hsa-mir-518c, hsa-mir-497, hsa-mir-652, hsa-mir-1233-1, hsa-mir-298, hsa-mir-499a, hsa-mir-145, hsa-mir-505, hsa-mir-29b-1, hsa-mir-1231, hsa-mir-155, hsa-mir-361, hsa-mir-550b-1,
hsa-mir-147b, hsa-mir-181d, hsa-mir-24-2, hsa-mir-760, hsa-mir-512-2, hsa-mir-335, hsa-mir-124-2, hsa-mir-199a-1, hsa-mir-548a-1, hsa-mir-422a, hsa-mir-491, hsa-mir-494, hsa-mir-590, hsa-mir-144, hsa-mir-1285-1, hsa-mir-105-2, hsa-mir-574, hsa-mir-3196, hsa-mir-375, hsa-mir-200c, hsa-mir-545, hsa-mir-548b, hsa-mir-221, hsa-mir-1266, hsa-mir-1236,
hsa-mir-365b, hsa-mir-519b, hsa-mir-451b, hsa-mir-518a-1, hsa-mir-548d-2, hsa-mir-193a, hsa-mir-550a-1, hsa-let-7e, hsa-mir-487a, hsa-mir-138-2, hsa-mir-941-4, hsa-mir-1302-1, hsa-mir-190b, hsa-mir-98, hsa-mir-363, hsa-mir-24-1, hsa-mir-433, hsa-mir-302d, hsa-let-7g, hsa-mir-181b-1, hsa-mir-520g, hsa-mir-675, hsa-mir-409, hsa-mir-378f, hsa-mir-27b,
hsa-mir-195, hsa-mir-493, hsa-mir-378b, hsa-mir-181a-2, hsa-mir-17, hsa-mir-514a-3, hsa-mir-636, hsa-mir-1202, hsa-mir-30a, hsa-mir-1247, hsa-mir-600, hsa-mir-483, hsa-mir-520a, hsa-mir-517a, hsa-let-7a-3, hsa-mir-103a-1, hsa-mir-198, hsa-mir-320e, hsa-mir-29a, hsa-mir-135a-1, hsa-mir-410, hsa-mir-18a, hsa-mir-519a-2, hsa-mir-1249, hsa-mir-34a,
hsa-mir-188, hsa-mir-575, hsa-mir-184, hsa-mir-153-1, hsa-mir-612, hsa-mir-519d, hsa-mir-518f, hsa-mir-320b-1, hsa-mir-521-1, hsa-mir-154, hsa-mir-517c, hsa-mir-297, hsa-let-7a-2, hsa-mir-9-3, hsa-mir-1302-3, hsa-mir-122, hsa-mir-92a-2, hsa-mir-454, hsa-mir-302c, hsa-mir-1302-8, hsa-mir-329-1, hsa-mir-504, hsa-mir-544a, hsa-mir-1246, hsa-mir-516a-2,
hsa-mir-19a, hsa-mir-128-1, hsa-mir-592, hsa-mir-515-2, hsa-mir-501, hsa-mir-212, hsa-mir-139, hsa-mir-1229, hsa-mir-1909, hsa-mir-1273c, hsa-mir-637, hsa-mir-26a-2, hsa-mir-185, hsa-mir-302e, hsa-mir-135b, hsa-mir-647, hsa-mir-30c-1, hsa-mir-657, hsa-mir-30e, hsa-mir-593, hsa-mir-873, hsa-mir-125b-1, hsa-mir-342, hsa-mir-20b, hsa-mir-325,
hsa-mir-526a-1, hsa-mir-627, hsa-mir-215, hsa-mir-181b-2, hsa-mir-378g, hsa-mir-29b-2, hsa-mir-7-2, hsa-mir-34c, hsa-mir-218-2, hsa-mir-23a, hsa-mir-208b, hsa-mir-105-1, hsa-mir-326, hsa-mir-194-2, hsa-mir-199b, hsa-mir-617, hsa-let-7f-2, hsa-mir-933, hsa-mir-489, hsa-mir-137, hsa-mir-508, hsa-mir-34b, hsa-mir-30d, hsa-mir-621, hsa-mir-1302-6,
hsa-mir-151b, hsa-mir-92b, hsa-mir-1297, hsa-mir-96, hsa-mir-1287, hsa-mir-514a-1, hsa-mir-95, hsa-mir-550b-2, hsa-mir-222, hsa-mir-498, hsa-mir-320c-2, hsa-mir-183, hsa-mir-516b-2, hsa-mir-1227, hsa-mir-589, hsa-mir-101-2, hsa-mir-642b, hsa-mir-10a, hsa-mir-599, hsa-mir-346, hsa-mir-499b, hsa-mir-1303, hsa-mir-629, hsa-mir-523, hsa-mir-4306,
hsa-mir-133a-1, hsa-mir-548a-3, hsa-mir-146a, hsa-mir-527, hsa-mir-569, hsa-mir-338, hsa-mir-638, hsa-mir-718, hsa-mir-548c, hsa-mir-922, hsa-mir-524, hsa-mir-583, hsa-mir-646, hsa-mir-26a-1, hsa-mir-655, hsa-mir-383, hsa-mir-378c, hsa-mir-500a, hsa-mir-93, hsa-mir-516b-1, hsa-mir-302b, hsa-mir-9-1, hsa-mir-744, hsa-mir-124-3, hsa-mir-663b,
hsa-mir-92a-1, hsa-mir-103b-2, hsa-mir-301b, hsa-mir-1302-2, hsa-mir-758, hsa-mir-378d-2, hsa-mir-143, hsa-mir-187, hsa-mir-147a, hsa-mir-3130-1, hsa-mir-1275, hsa-mir-596, hsa-mir-664a, hsa-mir-204, hsa-mir-526b, hsa-mir-323b, hsa-mir-641

microRNA set: Schizophrenia
